microRNA set: nuclear pore nuclear basket (GO:0044615)
Species: Mus musculus
Database: miEAA, GO Annotations indirect mature

microRNAs (9):
- mmu-let-7b-5p
- mmu-miR-1954
- mmu-miR-743a-3p
- mmu-miR-743b-3p
- mmu-miR-181a-5p
- mmu-miR-17-5p
- mmu-miR-466g
- mmu-miR-5110
- mmu-miR-297a-5p
